Set: medial orbital gyrus, right
Species: Homo sapiens
Database: Harmonizome dataset Allen Brain Atlas Adult Human Brain Tissue Gene Expression Profiles
Set type: tissue
Association: gene-tissue associations by differential expression of gene across tissues
Measurement: gene expression by microarray

High expression (474):
PRAP1, ALPL, TCAP, ACOT2, TWIST2, TMEM53, CLDN20, IQGAP3, OR6C2, WDR86-AS1, COMMD10, ADM5, GSG1, PRTN3, CHIT1, TNFRSF11A, ADTRP, TPX2, C19orf73, SPMAP2, POM121L8P, HTR3B, RGR, SOWAHB, NEK2,
JAZF1, LYPD8, ARHGAP28, PGAM5, GYPE, ACOT8, NKD2, RHCG, KLK5, NUDT14, SIRPB1, POC1A, GGCT, C12orf43, AMDHD2, PCARE, MCRIP1, TMEM52, ABCC12, RITA1, GRM2, B4GALT2, KREMEN2, BORCS8-MEF2B, CFAP157,
BCKDK, LCN15, NANOS3, MEDAG, RTP1, RAD9A, PLXNA1, NLE1, DCDC2, LRCOL1, LINC01140, H4C12, NAT14, GJD4, SCARA5, CPN1, AQP9, GRIN3A, BAD, NHP2, NAA10, H4C13, DUX4L15, SERF1A, OR2M1P,
ARG1, FHL3, TPI1, ESS2, EXD1, GMPPB, TMEM132A, PSMB3, FGF22, MRPL28, COL23A1, CMTM4, MCHR2, SRRD, NOP10, LOC100289143, ASB2, SLC39A3, FREM3, RHEBL1, COL20A1, C12orf42, ARHGDIG, CDK20, AP1M2,
SMIM24, VPS25, FAM110C, TCERG1L, C1QL4, ASGR2, TNFRSF14, QTGAL, FRMPD2, CMTM8, CORO1A, SLC29A4P1, PROKR2, GNG3, P2RX5, FBXW9, DES, PET100, THOC7, TRAPPC5, STK16, CCDC68, EGFL7, C16orf95, CCDC24,
CHMP2A, SKIDA1, UMODL1-AS1, RPL7L1, C4orf36, MDP1, SPATC1L, DMAC2, OSR1, IMP4, GPN2, CCL28, NMU, NOL4, CBLN2, OTUB2, SPRN, NRSN2, PRNP, RBBP8NL, NMT1, PNPLA6, LRFN2, ASXL3, TMEM200C,
PPP5C, CTSB, ATP6V0C, CCDC9, AP3M2, MON1A, WDR24, OTOGL, MPV17L2, CHCHD2, TRMT10C, TNFSF13B, ZNHIT3, NBL1, ABCG5, WDR54, MED31, LAMTOR2, SMIM29, CCDC85A, KRT5, UBL5, HPS6, TSPAN14, HGF,
EXOSC5, RSPH3, SYPL2, DUSP28, UNC5D, DGCR6L, CATSPERZ, LBX1, NECTIN3, KCNT2, H4C11, B3GNT4, MAPK11, RILPL2, PHPT1, HBM, PPEF1, DTNB, TICAM1, RLN2, HSPBP1, PCDH19, LRFN3, MMP23A, FOXRED2,
KCNG1, CACNA1F, FAM171A2, LINC00470, KCNK13, CENPW, MORN3, KRT83, DENND6B, SERPINB2, LOC100130264, LRP3, MIR7-3HG, ANTKMT, FDX2, LRRC24, SEMA4F, PGA3, TMEM160, MTX1, TOMM5, NPPA, PLEKHJ1, UBXN11, DBNL,
LSP1, MSANTD1, EHBP1L1, TIMM29, ZNRF1, CLBA1, PNMT, SERTM1, EMID1, HSD11B1L, GPX4, MKKS, KIF21B, KCNB2, ZNF628, OVOL2, DLK2, SPATS2, FAM151A, NEURL1B, HDAC9, CRIP2, SYT13, DUSP6, PLD3,
CASC15, DOC2A, TLE3, DUSP13B, AP2S1, TMEM252, BBLN, CYP46A1, CREB3L1, GYPB, CXCL14, TRABD2A, EEIG2, GPRASP1, FIBP, COL10A1, DCAF11, MSX1, GRAMD4, UBXN6, MRPS18A, ERICH6, PRH2, FADS3, TOMM6,
CHST7, GOSR2, ATF7IP2, TIPE1, TAF7L, GPR26, TWIST1, FXYD7, AHSG, ACKR3, EOLA1, CCDC124, PXMP4, MRPL37, XTBD1, GPRIN1, GNB4, ANAPC11, MT3, EXOSC4, LCMT1, BRK1, LRRC73, SPPL3, TSPAN17,
AKIRIN2, STYK1, SYP, NETO2, EXOC3-AS1, DKK2, TMEM70, TCEAL5, GPA33, PTRH1, KCNH5, SLC6A20, CHCHD6, GNB1L, USE1, PIN1P1, PMPCA, ZNF48, PGPEP1L, VPS37B, ANXA8, MYBPC1, GPR20, RHPN1, PCDH20,
STK32C, PFN3, NDUFS6, MCHR1, CHLSN, SDK1, MED15, EVL, BSG, SLC33A2, ARHGAP33, SEMA6B, XYLT1, LOC645181, ACOX3, DGCR6, ZFYVE21, DALRD3, TIMM17B, GPR160, VSTM2L, TSPAN16, FILIP1L, SKIC2, ARL16,
ARL15, CPNE8, PRKAR1B, ARHGAP20, SEC61G, SATB2-AS1, ASCL2, TPK1, FOXB2, SNUPN, LOC388955, NPM3, CAPN12, TLN2, PSMA6, TMEM59L, TTC9B, NECTIN1, BTC, HRK, ARVP6125, SPATA33, GDPGP1, PLXND1, VPS37C,
JAG2, ADCK1, C2CD4C, SYT5, MICOS13, TPGS1, MED16, PLAAT1, PKIG, TMEM150C, TECPR1, LOC284072, BTBD1, TEKT2, NDUFB1, CCNYL1, GALNT1, RHBDL1, CDC42EP5, RS1, NKPD1, ERCC1, MGAT5B, DNAJC19, LINC00689,
TMIE, C1R, KHDC1, HMGA1, CRYBB1, CDC6, TLCD1, EMC8, DUSP2, COQ7, TNFAIP1, ANAPC15, ARHGAP10, MRPL14, TMEM126A, SRM, GNA15, CFAP46, CDH13, MIF, OSCP1, UBE2S, SF3B5, PDE4C, FOXD2,
TRAPPC9, THOP1, R3HCC1, ENSA, SHANK1, ALDH3A1, PRKCD, MED19, DRD3, PNMA8B, LOC645166, EPHA5, PLAC9, NDUFA13, AGRN, MEIS3, TMEM65, LOC339352, DDX51, RNF121, MPND, RGP1, RASIP1, RAB40C, RIC8A,
BMP8B, PAK6, EPN1, ATP5PF, AP3S1, FARP1, ADAMTS19, APEH, TSFM, ACTR3C, FXYD6, GPR61, NDUFAF1, ATP5MF, PMM1, IFT27, CNTN3, ARL6, GGCX, BEAN1, B9D1, PID1, TMEM108, SVOP

Low expression (843):
LOC728100, SLC9B1P1, RRN3P2, TNF, WDR5B, NR1I3, LRIG2, LRCH3, PTPDC1, PCMTD1, PIGC, H6PD, PRRC1, TUG1, PCSK7, CWF19L2, ZNF644, SLC16A4, STAMBP, PKN2, ZNF561, MTFR1, CARINH, PRIMPOL, PRELID3B,
STKLD1, CDYL, NEDD1, POC1B, LOC100130357, USP8, PDCD4, KCTD3, ABRAXAS1, LENG9, ZNF597, ACAP2, SON, LPXN, TFCP2L1, SLC10A7, SENP7, TMC7, GREB1L, SLC10A5, NBR1, HIBADH, PHC1, POLR3G, PPP6R3,
OTUD7B, CHD1, SSR1, TARS3, FZD6, UVSSA, TNPO1, ZNF274, INSR, CDK5RAP2, VAX2, ZNF766, LINC00597, TAS2R45, RBM7, LOC729088, ARID4B, TMED7, OR5M9, MAP7, LINC01002, MAP1LC3C, NEK9, ZNF708, STXBP3,
LINC01061, DST, DNAI1, ADAMDEC1, CD55, EPCIP-AS1, USP54, CEP97, ATOH8, CXorf38, CDH26, NLRP6, OR6Q1, OR10P1, MKLN1, TEKT4P2, TNKS, FOXN2, FAM114A1, GABPA, MIR17HG, HMGCS2, SLC30A6, ZNHIT6, RBM28,
ZNF430, PCNX3, ZNF146, LOXHD1, PPP4R1, CEP170, ZNF761, ARHGAP27, CFLAR, UEVLD, CSGALNACT2, RHNO1, ASF1A, STON1, ST18, PBRM1, HHIP-AS1, TFAMP1, FAM186B, WNK1, KRTAP9-8, C18orf54, HNRNPA1L2, PCGF2, ITGB1,
JPT2, LOC100134173, EFCAB14, CTNNA3, EIF2S3, BBX, UBAP1, HBP1, TNRC6A, DICER1, ARHGAP19, GOLGA4, ANKRD13A, AFF1, MS4A6A, CERS2, IQGAP1, CTTN, GUSBP1, NUP160, SUGT1P1, ZNF592, REEP3, AQR, NAA16,
CHD7, BMS1P1, CAPN7, ZNF300, TRAM1, MAML3, TTLL4, CARF, HNRNPF, CST7, DND1, ZCCHC4, TNFSF4, CLMN, SNAP23, LMNB2, LOC389834, CMTM2, SLC71A2, LRPPRC, CASC3, HPS5, LOC100130093, CEP44, LOC728533,
ZNF24, NBPF1, ASPRV1, MYOT, USP3, NOL8, RAPGEF6, KIZ, ANKIB1, ARFGAP2, EFNA1, PRODH2, TDRD3, HLTF, RPL3L, FAM107B, TRDMT1, PSG11, SRSF5, RBPJ, ZNF732, CHD1L, MLH3, TMEM273, LMAN1,
ARHGAP27P1, DDX43, FLJ37201, ASAH1, KIF13A, LOC284009, CELA3A, PTF1A, BORA, FCF1, CCNK, C9orf43, DOLPP1, AGMO, ZNF451, TAS2R30, FCRL5, SVEP1, VMP1, CYP2U1, SBSN, TOP1P2, PCDHGB1, CPA4, CASS4,
SGK1, EFS, LYAR, MED12, HEBP2, SPACA3, GPBP1L1, AGO3, CATSPERE, S100A9, DNAJB11, SOCS6, ZNF174, KRTAP4-12, SLC10A2, CTDSP1, NCAPG, MTMR11, UBE4B, JCHAIN, VEZF1, LOC644450, LOC283701, HCG27, NSUN2,
KRTAP5-2, ITFG2, MIR4453HG, ELOVL7, M6PR, EEF1A1P12, RBL2, QSER1, ZBTB49, FAM178B, ACP6, PAXBP1, ST13, PLEKHA7, LINC01554, AP4E1, XRN1, MTERF1, PLK4, LOC100289026, MORC4, PSEN1, SETX, AFDN, ADPGK,
MDM4, CCNT2, POGLUT1, UGDH, SEC24B, R3HDML, PPP1R3B, DARS2, CSNK1A1, LARP4, OR51S1, CEP85, SLCO3A1, RBL1, PYROXD2, AK2, NOP14, TCF12, MTUS1, TRA2A, LOC644135, RBM39, RXFP4, NCBP3, SPG11,
ZNF660, SS18, DPH6, LOC100506282, NPPB, ZNF320, ZNF610, PIWIL2, CCDC138, ASF1B, ERICH4, LOC645195, SMARCC1, SLC35B3, SLAIN1, TEX2, KRTAP4-11, ZNF22, DUSP10, ALKBH5, RNF185, ZHX2, SMARCD2, NBPF3, PYROXD1,
SLC38A2, OSBPL9, MAP4K5, DNAJC22, THAP9, PAIP2B, CRYAB, METTL4, DTD2, TP53INP2, KIF5B, IRF2BP2, ZNF571, SCAF11, PHLDB1, IP6K2, PDCL, WDFY2, OR4N2, TANC1, LCA5, PLEKHG4, PRMT3, NAIP, ODR4,
SLC25A13, MCM7, LENG8, LSS, CCDC89, ADGRE2, DHX40, ZNF100, STGC3, WWP1, C2orf42, TBC1D12, TMEM69, SMIM10, ZNF404, CYSLTR2, C1orf226, ATOSA, LAMA4, ACSL1, NEK1, LOC100287049, ZFYVE16, DEPTOR, SFTPA1,
SOCS4, WASHC4, EPM2A, TAF2, MFSD1, SNIP1, RNF130, PPFIA1, SYNE3, MASP2, PGGT1B, SYPL1, AXDND1, ATAD2B, OSBPL11, HERC2P4, ANKRD34B, CMTR2, PHF5A, CCDC141, TTC7A, RIPPLY3, NFKBID, TMEM165, TVP23C,
CHST4, MAP4, DND1P1, SMAD5, PRPF3, ZNF227, RASSF2, MINDY2, AP3M1, PELP1, HIBCH, USP49, SH3D19, NAALADL2, RCC2, ANP32B, ACAD11, NUP205, BLZF1, BAGE, CDC42BPA, LOC646890, QSOX2, NPC1, METTL3,
KDM6B, PDIA6, RNF217, ZBED3, MDM2, EGFL8, STPG2, ATP11A, HMGB4, DENND5A, C5orf15, SEMA6A, KANSL1, ZNF345, MATN2, UBXN4, TJP2, SYCE2, CFAP73, HERC2P2, CD82, STX16, AFG2A, USH1C, KCNQ4,
ZNF502, PCMTD2, ITGAV, CFAP53, CCNE2, PLAT, LOC256374, TMEM45A, ZNF664, LOC100131510, AVP, ZNF799, LOC157562, DDX17, OR10H5, SFR1, TASOR2, OSBPL2, HAGLR, ATAD3C, BLOC1S5, CCDC17, PHKA1, MRAP, SHLD2,
ZNF655, ZNF137P, SNORD14E, XPNPEP3, CEP120, AIDA, CASQ2, VEGFC, LOC100128843, APPL2, KHNYN, MEGF10, GFOD3P, NHSL1, PTBP1, PEAR1, ARIH2, ZNF44, NEAT1, ZNF383, ZNF705A, EEF1A1P9, PDE12, IKZF2, OR8H2,
ZC3H11A, WFDC10A, TBX19, DNAI3, FNBP1, EIF2AK3, DNAAF5, APIP, EMC2, BKGD, MTHFSD, RAI14, ATF7, C19orf18, PCDHGA1, NOB1, STAG1, RAB9A, MAK16, LCA5L, DDR2, BMPR1A, ZNF582, BTAF1, FAN1,
THAP5, OSM, ME2, POLR2M, CHST6, PLEKHA3, HNRNPK, MMP7, TMEM87A, NTF4, PATE3, CATSPERT, EML4, MTHFD2L, TRIM4, KRT8P45, GNRH1, RIOK2, IL7, MRPS5, PCBP2, XPO4, MAP6D1, SLC22A11, MAGEC3,
ZNF165, ZNF76, RBPJP6, LOC440181, ZNF676, ZCCHC7, GZMH, CEP135, CCDC15, ANXA5, GABPB1, SLC13A3, GATAD2A, TRIM26, RWDD4, NBEAL2, SLC35A5, TYMSOS, LOC100131170, KLHL20, GEMIN5, FAM199X, LBR, HAUS6, SELENOP,
SLC22A15, LACTBL1, CHD2, CBR4, TFDP3, TTC31, CLK1, FRYL, NUP188, VASH2, STK38, KLF14, RIPK4, FAM221A, CCDC126, MAT2A, DENND4B, ABCA8, ENDOD1, TRABD2B, SLIRP-OT1, ZNF273, RUFY3, PPP1R36, TMEM41B,
ZNF366, DIP2B, CNOT1, CDKN2A, USP47, FBXO43, ARL6IP6, SNX29, GANC, BRD2, SWT1, TRAK2, CMC4, PIGN, ZNF652, CASP2, RRBP1, P4HA1, ELMOD3, SNAPC3, STAC3, NUDT12, THOC2, EIF2S2, KIAA1143,
SINHCAF, SEPTIN12, MTF1, CLEC1A, VASP, PAPOLB, NHERF2, LINC01530, CBLB, SNHG5, ICOSLG, GIN1, ANGPTL7, ZNF92, DDX11, HNRNPA1P35, BDKRB1, TSNARE1, TSPAN8, A2ML1, RBM4B, TMCO1, HEATR5A, NME8, RNF113A,
MSTN, EIF2AK1, RFC1, PIK3IP1, LOC493754, HIF1A, TMEM168, LOC728673, DPY19L3, NCR2, SGO2, SEPTIN4, SFXN1, KDM4C, IRF2, ARNT, MCM9, ZKSCAN3, POLH, CEP350, ABTB2, BEND7, MID2, SMC4, PEX1,
BAZ2B, PLA2G4E, PPFIBP2, NFE2L3, FAIM, ZNF107, FBXO8, PPP1CC, SLC16A6P1, ERI1, NOC3L, SLC4A5, ZBTB1, ZNF490, SLC20A2, DSEL, IFI16, BOK, KRABD1, C4orf33, SPINT3, RGPD8, HAUS4, GTF2IRD2P1, LOC401357,
ZNF493, GJB7, TBC1D2, CNPY1, PKD2L2, ZNF714, ALDH18A1, CPQ, DDX3X, SIAH1, LMNA, ITPRID2, SPP1, CBFB, RHBG, USP24, ZSCAN30, TNMD, KRTAP23-1, SPATA13, WFDC21P, TAS2R46, ZNF443, CAPS, KRTAP5-AS1,
ZNF333, LEKR1, TIPIN, STAG2, KCNE5, FRAT1, LAPTM4A, DDX5, SMA4, HSD11B2, MINDY3, TMED4, TMEM31, AMD1, H2AC6, PCDHGB7, SLC43A3, EIF3M, TXNIP, ZBTB14, FAR1, AQP6, ACBD3, C3orf62, OR8S1,
NPHP3, UPF3A, FAM157A, PELI2, OR2B2, TBC1D3P5, PLEKHA8P1, LRP6, ROM1, AVEN, TTC17, HRC, UTP15, OVCH1, ENPP3, FUCA2, LOC441455, MPHOSPH10, TTK, KCNQ1OT1, RASSF4, PROX1, ZBTB40, OR7E5P, PGR,
REV3L, TRPC3, PIK3C2B, RNF114, CENPQ, TP53INP1, G3BP1, OR1F1, TPT1-AS1, KRTAP9-4, LOC100132356, URI1, ZNF501, CFL2, MACF1, DIS3, KIAA1958, CLEC12A, ZNF85, ATP11C, SNHG14, TMEM38B, THRAP3, B4GALT1, ING3,
TMEM98, LOC100129104, BAZ1A, MINDY1, RCL1, RNF20, RTTN, VAMP3, RPEL1, ZBTB38, IL10RB, YDJC, TMBIM4, SPAG9, ADAM10, TWNK, CDKN2AIP, GLIPR2, LLGL1, XPOT, TMEM209, TMEM214, ZNF112, LINC03122, DGKD,
PXK, TALDO1, SOX7, TTPA, SCAF4, IFIT5, INTS13, SYT2, HSD17B4, HERC3, TASOR, INSYN2B, PTCRA, CYP4V2, TAS2R43, FTSJ3, MBD6, HBS1L
